# L-asparagine biosynthetic process

Organism: Sus scrofa
Source: Gene Ontology annotations
Aspect: biological process
Evidence codes: IBA biological aspect of ancestor; IEA electronic annotation

The chemical reactions and pathways resulting in the formation of asparagine, (2S)-2-amino-3-carbamoylpropanoic acid.

Genes annotated directly (2):
- ASNS (asparagine synthetase (glutamine-hydrolyzing)): involved in, IEA; IBA
- GOT2 (glutamic-oxaloacetic transaminase 2): involved in, IEA

Identifier: GO:0070981
Synonyms: L-asparagine anabolism; L-asparagine biosynthesis; L-asparagine formation; L-asparagine synthesis
Parent terms: is a aspartate family amino acid biosynthetic process
